# PSTAR

Organism: Homo sapiens
Source: LncTarD

Positively regulated targets (1):
- HNRNPK (heterogeneous nuclear ribonucleoprotein K): Hepatocellular carcinoma, cell proliferation(-);cell cycle(-);p53 signaling pathway(-); PMID 31148184
